Organism: Homo sapiens
Source: ChEA3 tissue library, ovary
Content: genes co-expressed with the factor in samples of this tissue

Co-expressed genes (300):
WBP11, RPL10A, SSR2, EEF1G, RPS27, RPL15, RNF167, RPL35A, RPL37A, RPL41, RPS10, LRRC75A, MLF2, ZNF22, MRPS16, RPL31, DAP3, RPS15A, RPL4, SHMT2, EIF3L, HDGF, RPLP0, MYL6B, PRDX6,
RPL30, RPS18, RPL5, DARS2, RPS6, SPG21, CXCL16, HAX1, EIF3H, RPS24, CSNK2A1, RPL26, RPL18, MTHFD2, RPS8, UQCRH, KLHDC3, ATP5MC2, RPS23, NCAPD2, NACA, RPL10, SELENOF, RPS13, RPL23A,
RPL21, EIF4EBP1, TRAPPC1, EIF3F, RPL34, UBE2K, PARS2, ADNP, BTF3, CS, UBE2Q1, GRPEL2, BZW2, APEX1, PPIL1, EFNA4, UBA52, RNF5, RP11-360D2.2, MYH10, HSP90AB1, RPL29, SF3B6, BTF3L4P2, M6PR,
BEX3, RPL37, SENP3, ALKBH2, FANCF, EIF3M, RPS3A, SEC61A1, RPL8, ARMCX6, TOMM6, ATXN7L3B, PRAME, ARPC1A, ILF2, RPS11, MEA1, SPRY1, CDK4, MRPL2, PSAT1, RPL12, PHGDH, RPL36, RPL7A,
WARS2, UBE2G1, PPA1, MRPL51, LTAP1, RAB34, HMGN4, RBBP4, AK2, CCNI, SINHCAF, RPLP1, UQCRC2, RPL27, TPD52L2, RP11-849F2.10, PPIH, ASNS, CIAO1, SUPT4H1, RPL19, MRPL11, RPL14, TAX1BP3, RPL36A,
GBA1, POLR1D, SNRPC, BTF3L4, RPS25, BRF2, RSL24D1, INTS14, MRPL24, UCHL1, IMPDH2, UBE2E1, C1orf198, IRF2BP2, TSEN15, MRPL37, CCT4, LRRC42, H3-3A, DMAC1, NCSTN, RPS19, MYL6, RUVBL1, RPL17,
PEA15, RPL5P9, TOMM20, RNF144B, CCNE1, ENSA, LAMTOR1, NAP1L1, DDOST, TIMMDC1, ADIPOR1, EEF1B2, RSL1D1, MRPL33, RPS26, SF3B4, ZNF581, ITPA, DNAJC5G, IMMT, SNRPE, POLR2H, MRPL44, PARP1, AJAP1,
TAF11, MARCKSL1, USP1, UFC1, EIF3D, IGBP1P4, CNBP, CUEDC2, GNG5, PUF60, CKS1B, RPL6, ATF6B, ESRP1, RPS17, WDR77, RPL13A, RP11-256K7.1, UNG, ZDHHC4, VDAC2, YIPF3, ZNF146, PSMF1, NHP2,
TMEM256, SLC38A1, UBE2N, FLOT1, HHEX, BRK1, FKBP4, RP11-572P18.1, RMP64, ATP5PB, SLC34A2, ISCU, GABARAP, STAU1, MTPN, RPA1, SNRPB, MDK, GMPR2, SPPL3, RP11-88I21.1, RPS14, SLC35B2, UBL7, PRKCI,
MLF1, LBH, AHCY, YTHDF2, GLO1, GARS1, CALU, MORF4L1, SERP1, COX5B, ACAD9, EIF5A, SRP9, CTB-147C22.3, STRAP, TMEM258, RP11-388K12.3, AKIRIN1, C4orf46, ARF1, RP11-641D5.1, ATF4, PIP5K1A, ETV5, TFAM,
FOXM1, EEF1D, RPL3, RP3-461F17.3, RIMOC1, AC010468.1, ATRAID, ZNF322, LRRC8D, GFM1, PDIA6, PRCC, ECHS1, RPL39, RPL11, COPZ1, TMEM230, EIF3E, RBPJ, JAGN1, CTDNEP1, VKORC1L1, MRPS21, C12orf57, ABT1,
SNX12, ATP5F1B, MRPL9, PSMB6, PRMT5, SARNP, ZNF664, C1QBP, PCBP2, CH507-9B2.3, CMTM6, RPL22L1, PCCB, LRPPRC, C8orf82, FKBPL, HNRNPC, CFAP36, BCAT1, TMEM14C, ADAR, STARD7, MRPL47, BOD1, SUCLG1

Transcription factor: TP53 (tumor protein p53)
